Gene set: stomodeum
Species: Homo sapiens
Database: Harmonizome dataset TISSUES Text-mining Tissue Protein Expression Evidence Scores
Description: The embryonic anterior ectodermal part of the alimentary canal or tract. (BRENDA Tissue and Enzyme Source Ontology, BTO_0004224)
Set type: tissue
Association: protein-tissue associations from automated text-mining of biomedical literature
Measurement: association by text-mining

Genes (50):
PITX1, MNX1, NKX3-2, PITX2, GPHB5, SIX3, TWSG1, TBX22, GPHA2, DMBX1, FGF3, FGF8, FOXG1, NLRP2, SHH, TBX4, PTCH2, PAX2, OTX2, EIF5A, CCL15, OTP, OTX1, CRYGS, MUC3A,
LHX3, POMC, SPRY1, TBX5, KIAA0586, CHRD, CPA6, PRL, ID3, AVP, ETV4, SMO, NTN1, WNT1, BMP4, PAX8, TSHB, AQP3, GNRHR, GLI1, FGF1, NEUROD1, FN1, PTCH1, PCLAF
